# response to UV-B

Organism: Homo sapiens
Source: Gene Ontology annotations
Aspect: biological process
Evidence codes: IDA direct assay; ISS sequence or structural similarity

Any process that results in a change in state or activity of a cell or an organism (in terms of movement, secretion, enzyme production, gene expression, etc.) as a result of a UV-B radiation stimulus. UV-B radiation (UV-B light) spans the wavelengths 280 to 315 nm.

Genes annotated directly (5):
- MSH2 (mutS homolog 2): involved in, ISS
- RELA (RELA proto-oncogene, NF-kB subunit): involved in, IDA PMID:15616591
- IL12A (interleukin 12A): involved in, IDA PMID:8992506
- IVL (involucrin): involved in, IDA PMID:16639001
- IL12B (interleukin 12B): involved in, IDA PMID:8992506

Further genes annotated to more specific terms (13):
HYAL3 MAPK14 MFAP4 HYAL2 CDKN1A NLRP1 HYAL1 MME CRIP1 MAP3K20 MAPK11 DSG1 STK11

Identifier: GO:0010224
Synonyms: response to medium wave ultraviolet light stimulus; response to medium wave ultraviolet radiation stimulus; response to UV-B light stimulus; response to UV-B radiation stimulus; response to UVB light stimulus; response to UVB radiation stimulus
Parent terms: is a response to UV
Child terms with annotated genes: cellular response to UV-B (13)
